Gene set: PMC10952045__F4
Species: Homo sapiens
Database: Harmonizome dataset PFOCR Pathway Figure Associations 2024
Description: Various molecular mechanism of the osteogenic and osteoclastogenic function through cellular uptake of GNPs and functionalized GNPs (Pathway Figure Optical Character Recognition, )
Study: PMC10952045
Link: https://pfocr.wikipathways.org/figures/PMC10952045__F4.html
Set type: pathway
Association: protein-pathway associations extracted from figures in published literature
Measurement: association by literature curation

Genes (9):
- RUNX2 (RUNX family transcription factor 2)
- BMP2 (bone morphogenetic protein 2)
- MMP13 (matrix metallopeptidase 13)
- EBP (EBP cholestenol delta-isomerase)
- NPS (neuropeptide S)
- OSCAR (osteoclast associated Ig-like receptor)
- OSM (oncostatin M)
- NFATC1 (nuclear factor of activated T cells 1)
- RAC1 (Rac family small GTPase 1)
